LCK
Homo sapiens, Harmonizome dataset Pathway Commons Protein-Protein Interactions

LCK proto-oncogene, Src family tyrosine kinase. This gene is a member of the Src family of protein tyrosine kinases (PTKs). The encoded protein is a key signaling molecule in the selection and maturation of developing T-cells. It contains N-terminal sites for myristylation and palmitylation, a PTK domain, and SH2 and SH3 domains which are involved in mediating protein-protein interactions with phosphotyrosine-containing and proline-rich motifs, respectively. The protein localizes to the plasma membrane and pericentrosomal vesicles, and binds to cell surface receptors, including CD4 and CD8, and other signaling molecules. Multiple alternatively spliced variants, encoding the same protein, have been described. [provided by RefSeq, Jul 2008] (NCBI Entrez Gene Database, 3932)

Link: http://www.ncbi.nlm.nih.gov/gene/3932
Set type: interacting protein
Association: protein-protein associations from low-throughput or high-throughput protein-protein interaction data
Measurement: association by data aggregation

Genes (476):
ABI1, ABI2, ABL1, ACP1, ACTB, ADAM10, ADAM15, ADAP1, AFDN, AJUBA, AKT1, AKT2, AKT3, ANXA1, ANXA2, ANXA6, APC, AR, ARAP3, ARF6, ARHGAP17, ARHGEF4, ATP5F1A, AXL, B2M,
BAG6, BAIAP2, BCAR1, BCL3, BCR, BRK1, BTC, BTK, CALM1, CAMK2A, CAMLG, CBL, CBLB, CCDC50, CCR5, CD19, CD2, CD247, CD274, CD28, CD33, CD38, CD3D, CD3E, CD3G,
CD4, CD44, CD48, CD5, CD55, CD79A, CD79B, CD80, CD86, CD8A, CD8B, CDC25C, CDC37, CDC42, CEP43, CHN2, CISH, CNTRL, CPSF6, CRIPTO, CSF2RB, CSF3R, CSK, CSNK1A1, CSNK2B,
CTLA4, CTNND1, CTNND2, CUX1, CXCL12, CXCR4, CYFIP2, CYTH1, CYTH2, CYTH3, DAPP1, DBNL, DDX3X, DDX5, DEF6, DGKA, DHRS2, DLG1, DNM2, DOK1, DOK2, DOK3, EEF1B2, EFNA1, EFNB1,
EFNB2, EFNB3, EGF, EGFR, EIF3B, EIF3C, EIF3D, EIF3E, EIF3I, EIF3K, EIF3M, EIF4A2, ENO1, EPHA1, EPHA2, EPHA3, EPHA4, EPHB1, EPHB2, EPS8, ERBB2, ERBB3, ERBB4, EREG, ESR1,
ESR2, EZR, FAM174A, FARSB, FAS, FASLG, FCGR1A, FCGR2A, FCGR3A, FER, FGF1, FGF10, FGF16, FGF17, FGF18, FGF19, FGF2, FGF20, FGF22, FGF23, FGF3, FGF4, FGF5, FGF6, FGF7,
FGF8, FGF9, FGFR1, FGFR1OP2, FGFR2, FGFR3, FGFR4, FKBP1A, FOS, FOXP3, FRS2, FYN, G3BP1, GAB1, GAB2, GAPDH, GNAI1, GNAI2, GNAI3, GNAO1, GNAZ, GNB1, GNB2, GNB3, GNB4,
GNB5, GNG10, GNG11, GNG12, GNG13, GNG2, GNG3, GNG4, GNG5, GNG7, GNG8, GNGT1, GNGT2, GPC1, GRAP, GRAP2, GRB2, GSN, H2BC7, HAVCR2, HBEGF, HCLS1, HLA-DPA1, HLA-DPB1, HLA-DQA1,
HLA-DQA2, HLA-DQB1, HLA-DQB2, HLA-DRA, HLA-DRB1, HLA-DRB3, HLA-DRB4, HLA-DRB5, HLA-E, HNRNPA1, HNRNPA2B1, HNRNPD, HNRNPH1, HRAS, HSP90AA1, HSP90AB1, HSPA8, HSPD1, IFNAR1, IGHG1, IGHG2, IGHG3, IGHG4, IGKC, IGKV1-5,
IGKV4-1, IGLC1, IGLC2, IGLC3, IGLC6, IKBKG, IKZF3, IL12A, IL12B, IL12RB1, IL12RB2, IL2, IL2RA, IL2RB, IL2RG, IRS1, IRS2, ITGB2, ITK, JAK1, JAK2, JAK3, JUN, KDR, KHDRBS1,
KIT, KITLG, KL, KLB, KLRC2, KLRD1, KLRG1, KLRK1, KPNB1, KRAS, LAT, LAT2, LAX1, LCP2, LIME1, LRPPRC, LRRFIP1, LYN, MAP2K1, MAP2K2, MAP4K1, MAPK1, MAPK11, MAPK14, MAPK3,
MAPK8, MAPK9, MED25, MED28, MET, MME, MS4A1, MTOR, MUC1, MYL12A, MYL6, MYO18A, NCK1, NCKAP1, NEDD9, NFATC2, NFATC3, NFKB1, NFKBIA, NGEF, NOS3, NOTCH1, NPM1, NR2F2, NR3C1,
NRAS, NRG1, NRG2, NRG3, NRG4, NUCLEOLIN, NXF1, PAG1, PAK2, PDCD1, PDCD1LG2, PDGFA, PDGFB, PDGFRA, PDGFRB, PDPK1, PECAM1, PHB1, PI4KA, PIK3AP1, PIK3CA, PIK3CB, PIK3CD, PIK3CG, PIK3R1,
PIK3R2, PIK3R3, PIK3R5, PIK3R6, PIP5K1A, PIP5K1B, PIP5K1C, PLA2G4A, PLCG1, PLCG2, PLD2, PPP2CA, PPP3CB, PRDX1, PRKACA, PRKCA, PRKCB, PRKCD, PRKCE, PRKCG, PRKCQ, PRKCZ, PTEN, PTK2, PTK2B,
PTPN11, PTPN12, PTPN13, PTPN22, PTPN6, PTPRB, PTPRC, PTPRF, PTPRG, PTPRH, PTPRJ, PTPRK, PTPRM, PTPRO, PTPRZ1, PXN, RAC1, RACK1, RAF1, RAN, RASA1, RASGRP2, RELA, RGS1, RHOA,
RHOB, RHOC, RPL11, RPL18, RPL22, RPL7, RPL7A, RPLP0, RPLP1, RPS10, RPS12, RPS13, RPS18, RPS19, RPS24, RPS3A, RPS4X, RPS7, RPS8, RPS9, RPSA, S1PR1, SGK1, SGMS1, SH2B2,
SH2B3, SH2D1A, SH2D2A, SH3BP2, SH3KBP1, SHC1, SIGLEC10, SIT1, SKAP1, SLA, SLAMF1, SLC25A4, SMAD2, SMAD3, SMPD1, SNCA, SOCS1, SOCS2, SOCS3, SOS1, SPHK1, SQSTM1, SRC, SSBP3, SSRP1,
STAT1, STAT2, STAT3, STAT5A, STAT5B, SYK, TEC, THY1, TNPO1, TRA, TRAC, TRAT1, TRB, TRBC1, TRBV12-3, TREM2, TRIM24, TRPV4, TRPV6, TUB, TUBA1A, TUBB, TXK, TYK2, TYROBP,
UBA52, UBB, UBC, UBE3A, UGCG, UHRF2, UNC119, VAV1, VAV2, VAV3, VCP, VDAC1, VDAC2, VDAC3, VEGFA, VIM, WAS, WASF1, WASF2, WASF3, WASL, YBX1, YES1, YWHAQ, ZAP70,
ZMYM2
